Organism: Xenopus tropicalis
Source: Gene Ontology annotations
Aspect: biological process
Evidence codes: IBA biological aspect of ancestor

Genes annotated directly (1):
- mylk2 (myosin light chain kinase 2): involved in, IBA

Further genes annotated to more specific terms (35):
- tnni1.2 (troponin I type 1 (skeletal, slow), gene 2)
- scn2b (sodium voltage-gated channel beta subunit 2)
- myl3 (myosin light chain 3)
- LOC100496654 (uncharacterized LOC100496654)
- scn4a (sodium channel, voltage gated, type IV alpha subunit)
- chrna1 (cholinergic receptor, nicotinic alpha 1)
- csrp3 (cysteine and glycine rich protein 3)
- tnni3 (troponin I3, cardiac type)
- chrnd (cholinergic receptor, nicotinic delta)
- scn5a (sodium channel, voltage gated, type V alpha subunit)
- chrne (cholinergic receptor, nicotinic epsilon)
- scn1a (sodium channel, voltage gated, type I alpha subunit)
- chrnb1 (cholinergic receptor, nicotinic beta 1)
- scn8a (sodium channel, voltage gated, type VIII alpha subunit)
- chrng (cholinergic receptor, nicotinic gamma)
- stac3 (SH3 and cysteine rich domain 3)
- tnnt1 (troponin T1, slow skeletal type)
- LOC100485637 (myosin-7)
- myl4 (myosin light chain 4)
- snta1 (syntrophin, alpha 1)
- stac2 (SH3 and cysteine rich domain 2)
- scn2a (sodium channel, voltage gated, type II alpha subunit)
- stac (SH3 and cysteine rich domain)
- tcap (titin-cap)
- scn3a (sodium channel, voltage gated, type III alpha subunit)
- synm (synemin)
- kcne1 (potassium channel, voltage gated subfamily E regulatory beta subunit 1)
- scn1b (sodium channel, voltage gated, type I beta subunit)
- scn4b (sodium voltage-gated channel beta subunit 4)
- tnnt2 (troponin T2, cardiac type)
- tnnt3 (troponin T3, fast skeletal type)
- myl2 (myosin light chain 2)
- scn3b (sodium channel, voltage gated, type III beta subunit)
- tnni2 (troponin I2, fast skeletal type)
- tnni1 (troponin I1, slow skeletal type)

GO term: striated muscle contraction
A process in which force is generated within striated muscle tissue, resulting in the shortening of the muscle. Force generation involves a chemo-mechanical energy conversion step that is carried out by the actin/myosin complex activity, which generates force through ATP hydrolysis. Striated muscle is a type of muscle in which the repeating units (sarcomeres) of the contractile myofibrils are arranged in registry throughout the cell, resulting in transverse or oblique striations observable at the level of the light microscope.
Identifier: GO:0006941
Synonyms: sarcomeric muscle contraction
Parent terms: is a muscle contraction
Child terms with annotated genes: skeletal muscle contraction (16); cardiac muscle contraction (24)
